# ZNF274

Organism: Homo sapiens
Source: Harmonizome dataset ChEA Transcription Factor Targets
Set type: transcription factor
Association: target gene-transcription factor associations from low-throughput or high-throughput transcription factor functional studies
Measurement: association by data aggregation

zinc finger protein 274. This gene encodes a zinc finger protein containing five C2H2-type zinc finger domains, one or two Kruppel-associated box A (KRAB A) domains, and a leucine-rich domain. The encoded protein has been suggested to be a transcriptional repressor. It localizes predominantly to the nucleolus. Alternatively spliced transcript variants encoding different isoforms exist. These variants utilize alternative polyadenylation signals. [provided by RefSeq, Jul 2008] (NCBI Entrez Gene Database, 10782)

Genes (313):
GK2, ZNF735, CDH4, ZNF876P, GLRX3, CRIM1, ZNF20, ACP5, ZNF563, CNPY1, MAPK9, TMEM258, B3GNT8, DNAJC1, CYP2A13, POTEA, USP9X, FBXW2, ZNF267, IGBP1P1, ACTL9, LOC284441, MC4R, G2E3, SUPT5H,
CEACAM16, ERICH4, CLK4, ZNF81, ZNF417, SEL1L3, ASXL3, TAB2, CLUHP3, SPTLC1, TMEM273, TTTY4, LOC654342, ZNF587, RABAC1, DSCAML1, HECTD1, CNOT2, MMP17, CTNNA2, ZNF502, NKX2-8, ZNF248, SUSD1, ZNF556,
ZNF141, SPTLC3, ZNF470, NEURL2, LINC00293, PCDH20, GUSBP4, MSANTD3, RET, SOCS6, SLC25A21, DAD1, ZNF200, ZNF676, ZNF738, PAXBP1, ZNF69, SLC52A1, ZC3H15, ZNF736, WSB1, RBM17, SEC23A, LOC650226, LRRN3,
ZNF574, LARGE1, MIR644A, TNFRSF10C, ZNF184, ZNF718, CXCL12, ZIM2, ZNF157, PPA2, SERPINB6, PRKD1, MIR1200, DAB2IP, ZNF99, NRBP1, TMEM145, ZNF559, CLEC14A, ZNF596, ERF, NYAP2, ZFP28, ZNF626, BCL3,
ANKRD20A3P, MYOZ1, LOC644669, OR7D4, SPRY3, CDRT15P3, SNX5, OR4E2, TTTY15, ZSCAN5A, CAV3, PBX4, CYP2B6, NPFFR2, ZNF526, USP31, SOX5, SPTSSA, CENPC, ZNF732, DNAAF9, CDK6, ZNF700, PSMD7, PHAF1,
ZNF266, TUBGCP5, CYP2B7P, ZNF177, ZNF878, LOC100287834, LOC641367, SRP9, ZFP2, ZNF804A, KIF26B, ZMPSTE24, MOAP1, USP6, ZNF835, ZNF182, LMX1B, MBD3L4, PLS3, ZNF713, C11orf58, CYP2S1, HMGA1, BMS1, CARMIL3,
FLJ36000, MIA2, MIR2114, CES1P1, DUSP16, KRCC1, CCDC97, ABCA11P, TRPM4, ZNF287, ZNF71, SUCLA2, TPX2, JRKL, KRABD4, ARMC9, AXL, ZNF648, RPSA2, NTRK3, DUXA, CYP51A1, SEL1L, MEGF8, TTTY23,
OR7E24, ZNF211, ZNF788P, ZNF12, ZNF429, CFL2, LOC100129935, ZNF709, RPP40, ZNF136, ZNF561, CACNA1D, ZNF799, PCDHB19P, CEACAM3, JPH4, ZKSCAN7, PDXDC2P-NPIPB14P, ZNF445, ERCC6L2-AS1, CEACAM21, ZXDA, ZNF354B, MBIP, SFTA3,
ZNF493, LOC441666, POTEH, ZNF675, XKR3, SPRED2, LOC145837, CWH43, ZNF251, PALM2AKAP2, SOAT1, ZNF44, USP11, SPATA8, PKDCC, ZNF727, ZNF805, LINC00596, GOLGA6L6, ZNF853, RNASET2, RPS29, ZNF439, ZNF8, HDGFL1,
STT3B, ZNF431, TMCO2, ZNF717, STX3, ZNF549, RTN4, SSTR1, STEAP2, ZNF195, ZNF517, SULT2B1, PAX9, ZNF833P, CEACAM1, GALR1, ZNF721, WASHC5, LOC283914, MBD3L5, ZNF506, OCIAD1, ANKRD30BL, MIMT1, ZNF460,
PEG3, ZNF716, PAFAH1B3, OR2V2, DKFZp434L192, AHSP, CELF2, ZNF418, CLEC17A, CYP2F1, THOP1, TRIO, EYA2, FHL2, WNT7A, ZNF14, DHRS4L2, ZNF492, VTRNA1-3, ZNF682, LRRC75A, USP29, LRFN5, NAT8, SCARNA10,
ZNF521, DRC8, SNRNP200, ALG10, LINC01551, MUSK, FAM50B, ZNF826P, PRPS1L1, ZNF419, BCKDHA, CSNK2A1, DEDD2, NALF1, FRG1BP, ANKRD26P1, THTPA, POU2F2, STRN3, SFSWAP, ZNF416, ANKRD20A8P, OLIG2, ZNF16, LOC641746,
EGLN3, ZNF879, ZNF507, NAT1, ZNF300, PLCB1, ZNF317, SYNJ2BP, SPCS1, GLE1, DHRS4, RFX8, HEATR5A

Link: http://www.ncbi.nlm.nih.gov/gene/10782
